Organism: Rattus norvegicus
Source: miEAA, GO Annotations indirect mature

microRNAs (5):
rno-miR-150-5p, rno-miR-195-5p, rno-miR-203a-3p, rno-miR-29a-3p, rno-miR-29b-3p

microRNA set: chemoattractant activity (GO:0042056)
